# Diamond-Blackfan anemia 15 with mandibulofacial dysostosis

Organism: Drosophila melanogaster
Source: Alliance of Genome Resources disease annotations
Evidence codes: IEA electronic annotation

A Diamond-Blackfan anemia characterized by Diamond-Blackfan anemia and mandibulofacial dysostosis (micrognathia, downslanting palpebral fissures, submucosal cleft palate or bifid uvula, and malar hypoplasia) that has material basis in heterozygous mutation in the RPS28 gene on chromosome 19p13.2.

Associated genes (3):
- RpS28a (Ribosomal protein S28a): implicated via orthology, IEA based on RPS28 (Hsa)
- RpS28b (Ribosomal protein S28b): implicated via orthology, IEA based on RPS28 (Hsa)
- RpS28-like (Ribosomal protein S28-like): implicated via orthology, IEA based on RPS28 (Hsa)

Identifier: DOID:0111894
Synonyms: DBA15; RPS28-RELATED CONDITION
Parent terms: is a autosomal dominant disease; is a Diamond-Blackfan anemia; is a Mandibulofacial Dysostosis
